GO term: protein localization to microvillus
Species: Gallus gallus
Database: Gene Ontology annotations
Description: A process in which a protein is transported to, or maintained in, a location within a microvillus.
Identifier: GO:1904106
Synonyms: protein localisation in microvillus; protein localisation to microvillus; protein localization in microvillus
Parent terms: is a protein localization to actin cytoskeleton
Aspect: biological process
Evidence codes: IBA biological aspect of ancestor; IEA electronic annotation

Genes annotated directly (2):
- USH1C (USH1 protein network component harmonin): involved in, IEA
- ANKS4B (ankyrin repeat and sterile alpha motif domain containing 4B): involved in, IBA; IEA
